Organism: Homo sapiens
Source: Enrichr library PFOCR Pathways 2023
Set type: genes read from a pathway figure of a published paper
Resource: https://pfocr.wikipathways.org/

Genes (10):
BCL10 GRB2 CDK4 FYN ITK CBL LAT LCK CD48 CD2

Gene list: PMC5842023 F8
Study: PMC5842023
